Organism: Rattus norvegicus
Source: Rat Genome Database disease ontology annotations
Further genes annotated only to more specific terms: 378
Evidence codes: ISO sequence orthology

Genes annotated directly (5):
- Folr1 (folate receptor alpha): ISO from CTD PMID:19732866
- Glul (glutamate-ammonia ligase): ISO from CTD PMID:16267323
- Mc2r (melanocortin 2 receptor): ISO PMID:12213892; ISO PMID:8094489
- Ndufaf2 (NADH:ubiquinone oxidoreductase complex assembly factor 2): ISO from CTD PMID:16200211
- Ndufs4 (NADH:ubiquinone oxidoreductase subunit S4): ISO PMID:18396137

Disease: Metabolic Brain Diseases, Inborn
Brain disorders resulting from inborn metabolic errors, primarily from enzymatic defects which lead to substrate accumulation, product reduction, or increase in toxic metabolites through alternate pathways. The majority of these conditions are familial, however spontaneous mutation may also occur in utero.
Identifier: DOID:9005683
Synonyms: Central Nervous System Inborn Metabolic Diseases; Central Nervous System Inborn Metabolic Disorders; CNS Metabolic Disorders, Inborn; Familial Metabolic Brain Diseases; Familial Metabolic Disorders, Brain; Inborn Errors of Metabolism, Brain
Parent terms: is a inherited metabolic disorder; is a Metabolic Brain Diseases
Child terms with annotated genes: mevalonic aciduria (5); 2-hydroxyglutaric aciduria (4); cerebral creatine deficiency syndrome 1 (4); homocarnosinosis (1); CST3-related cerebral amyloid angiopathy (3); branched-chain keto acid dehydrogenase kinase deficiency (1); oculocerebrorenal syndrome (3); Refsum disease (12); adrenoleukodystrophy (13); Hartnup disease (1); Menkes disease (3); Lesch-Nyhan syndrome (2); MERRF Syndrome (3); pyruvate decarboxylase deficiency (8); pyruvate carboxylase deficiency disease (2); Leigh disease (64); MELAS syndrome (15); Wilson disease (45); Asparagine Synthetase Deficiency (2); ENCEPHALOPATHY, PORPHYRIA-RELATED (1); Microphthalmia and Mental Deficiency (2); Recurrent Metabolic Crises with Variable Encephalomyopathic Features and Neurologic Regression (2); Lysosomal Storage Diseases, Nervous System (69); Hereditary Central Nervous System Demyelinating Diseases (55); Encephalopathy due to Defective Mitochondrial and Peroxisomal Fission (3); Zellweger syndrome (31); homocystinuria (20); urea cycle disorder (19); glycine encephalopathy (7); maple syrup urine disease (7); hyperlysinemia (3); tyrosinemia (7); phenylketonuria (17); galactosemia (10)
